molybdopterin-synthase sulfurtransferase activity
Xenopus laevis, Gene Ontology annotations

Catalysis of the reaction: [Molybdopterin-synthase sulfur-carrier protein]-Gly-Gly-AMP + [cysteine desulfurase]-S-sulfanyl-L-cysteine = AMP [molybdopterin-synthase sulfur-carrier protein]-Gly-NH-CH(2)-C(O)SH + cysteine desulfurase.

Identifier: GO:0061604
Parent terms: is a sulfurtransferase activity
Aspect: molecular function
Evidence codes: IEA electronic annotation; ISS sequence or structural similarity

Genes annotated directly (1):
- mocs3.L (molybdenum cofactor synthesis 3 L homeolog): enables, IEA; ISS
